Organism: Escherichia coli K-12
Source: Gene Ontology annotations
Aspect: biological process
Evidence codes: IDA direct assay; IEP expression pattern; IGI genetic interaction; IMP mutant phenotype

Genes annotated directly (16):
- yjjB (putative succinate exporter YjjB): acts upstream of or within, IMP PMID:24580753
- otsA (trehalose-6-phosphate synthase): involved in, IEP PMID:3131312; IMP PMID:3131312
- envZ (sensor histidine kinase EnvZ): acts upstream of or within, IDA PMID:22543870; IDA PMID:28256224
- flgH (flagellar L-ring protein): acts upstream of or within, IMP PMID:24580753
- otsB (trehalose-6-phosphate phosphatase): involved in, IEP PMID:3131312
- cysG (siroheme synthase): acts upstream of or within, IMP PMID:24580753
- emrE (multidrug/betaine/choline efflux transporter EmrE): involved in, IMP PMID:22942246
- aqpZ (water channel AqpZ): involved in, IMP PMID:10400575; IEP PMID:9520416
- betA (choline dehydrogenase): acts upstream of or within, IEP PMID:3512525; IMP PMID:3512526; IEP PMID:8626294
- ftsK (cell division DNA translocase FtsK): acts upstream of or within, IMP PMID:9294448
- betB (betaine aldehyde dehydrogenase): acts upstream of or within, IEP PMID:3065456; IEP PMID:3512525
- rpoE (RNA polymerase sigma factor RpoE): acts upstream of or within, IDA PMID:10594827
- osmE (osmotically-inducible lipoprotein OsmE): acts upstream of or within, IDA PMID:9367747
- betI (DNA-binding transcriptional repressor BetI): acts upstream of or within, IEP PMID:8626294
- osmB (osmotically-inducible lipoprotein OsmB): acts upstream of or within, IEP PMID:1693921
- ybdG (miniconductance mechanosensitive channel YbdG): acts upstream of or within, IGI with mscK, mscL, mscS PMID:20616037

Further genes annotated to more specific terms (25):
- cpsB (mannose-1-phosphate guanylyltransferase)
- glrK (histidine kinase GlrK)
- gshA (glutamate--cysteine ligase)
- katE (catalase HPII)
- lepA (30S ribosomal subunit biogenesis factor LepA)
- loiP (metalloprotease LoiP)
- mscM (miniconductance mechanosensitive channel MscM)
- nhaA (Na(+):H(+) antiporter NhaA)
- osmC (osmotically inducible peroxiredoxin OsmC)
- osmF (glycine betaine ABC transporter periplasmic binding protein OsmF)
- osmY (osmotically inducible protein Y)
- phoQ (sensor histidine kinase PhoQ)
- proP (osmolyte:H(+) symporter ProP)
- proQ (RNA chaperone ProQ)
- proV (glycine betaine ABC transporter ATP binding subunit ProV)
- proW (glycine betaine ABC transporter membrane subunit ProW)
- proX (glycine betaine ABC transporter periplasmic binding protein ProX)
- rcsC (histidine kinase RcsC)
- treA (periplasmic trehalase)
- treF (cytoplasmic trehalase)
- ubiG (bifunctional 3-demethylubiquinone-8 3-O-methyltransferase and 2-octaprenyl-6-hydroxyphenol methylase)
- uspC (universal stress protein C)
- ybiO (moderate conductance mechanosensitive channel YbiO)
- yggT (uncharacterized protein YggT)
- ynaI (small conductance mechanosensitive channel YnaI)

GO term: response to osmotic stress
Any process that results in a change in state or activity of a cell or an organism (in terms of movement, secretion, enzyme production, gene expression, etc.) as a result of a stimulus indicating an increase or decrease in the concentration of solutes outside the organism or cell.
Identifier: GO:0006970
Synonyms: osmotic response; osmotic stress response
Parent terms: is a response to stress; is a response to abiotic stimulus
Child terms with annotated genes: hypotonic response (1); hyperosmotic response (15); response to salt stress (7); cellular response to osmotic stress (17)
